Gene list: r8 part of inferior olive
Species: Mus musculus (genes given as human orthologs)
Database: Harmonizome dataset Allen Brain Atlas Adult Mouse Brain Tissue Gene Expression Profiles
Set type: tissue
Association: gene-tissue associations by differential expression of gene across tissues
Measurement: gene expression by in situ hybridization

High expression (1644):
ALAS2, OR51F2, ATP1B4, SPMAP2L, RRAGC, DMAC2L, ZC3H11D, LCA5L, CNTRL, CD300LD, CRABP2, ALLC, MIXL1, KCNE3, JUNB, KCNJ8, FRS3, BNIPL, SERPINI1, LYPLAL1, HSPA14, MRPL57, IQCJ, C9orf50, LPCAT2,
MED19, PIK3C3, KEAP1, B3GALT1, BRCA1, LIN54, PLA2G4F, DDX11, PPIA, ITGAE, NKG7, LIPM, SLC35B4, PNLIP, PTPMT1, AIFM1, DECR1, MTR, APCS, REG1B, ASB15, SAP18, GCC1, PLAC8, PAN3,
DNAAF9, UBE2Z, SLC2A5, ZNF235, RASSF2, RPL15, RASGEF1B, RPL27, SNRNP35, STBD1, NCOA4, GLDN, GABRA6, POU2F3, SORCS2, DOK5, SPAG9, AFAP1, MAPRE1, GPR75, OR2T6, ZIC5, LOC101929469, MCM6, SLFN5,
ICAM1, FJX1, IL1R2, SOX17, CACNA1E, SPTA1, CCDC34, DYDC2, PPM1L, ARID5A, WBP2NL, GFER, PURG, ATP6AP2, RTTN, OR51E1, IGF1, C1QTNF9B, ZNF22, ATG9A, DOCK9, UGT2A3, HEATR5A, BBS2, IFT54,
HGS, ERP27, NECAB2, GPRIN2, FREM2, ERCC6L, IRF7, HOXB4, ZNF518A, SFRP2, HPCA, BCAT2, RBM38, AIF1, NCBP2, ATG12, PRKAR1A, ADAM11, CXCL3, TBPL2, GFRAL, SNX32, FMN1, SHISAL1, MANBAL,
SLC29A2, KMT2C, MAGEB18, UTP15, SLC35G2, MPZL3, DPT, PMEL, RUNX1, DNAH11, RBP4, LCN10, SAXO1, NMU, PPM1D, OPA3, TROAP, RAD9B, TXNDC8, RPL27A, C19orf44, CLASP2, IGFBP3, FAF2, TOR4A,
KRT31, LAMTOR2, LY6G5C, CCNA1, CD300LG, ADGRE1, PNPLA6, CASP8AP2, TXNDC11, SELENOP, PCOLCE, MAB21L1, ZBTB10, DGKA, AMPD3, KCNK15, PGM1, ZNF623, SLC18A1, NLRP9, KCNG1, CFI, BLTP3A, RCL1, TUT4,
RAB11FIP5, CBX8, WRAP73, HEPHL1, CYB5A, ARHGAP28, RAD54L, CHMP2A, RFC3, LRFN3, SNX14, CYP1A1, ARID1A, WIPI2, APOBEC2, PTCHD1, AGO2, ARHGAP35, POU4F1, RALYL, PREB, HSPA13, SERPINB12, PRORP, TMEM60,
SH3PXD2A, MYOT, TTC8, PTX4, SPECC1, CD274, KLHL28, APOC2, IFNGR1, BUB1, GPR19, HDAC10, CCDC70, WDR18, TNN, AP5S1, ACSF3, BAZ2A, SVIL, AHRR, SNURF, DBNL, DNTT, CASKIN2, AMT,
PRDM2, SOS2, IKBIP, CPSF4L, NR1H2, VDR, NACA, GLIS1, KCNA6, TCTA, FLYWCH2, NCAPD3, TMEM185B, KLHL31, CYP4A11, PFAS, VPS37A, PLCB2, SLC1A2, CRIP1, TTC24, BTN1A1, MPZ, S100A10, AOC3,
INHBC, PTER, FRMD4B, NTF4, RFTN2, ERI1, MAPK12, HPCAL1, CCDC92, SERP1, CNTNAP2, MBD4, PEAR1, PIP4P1, TBKBP1, MTCH1, BRD2, SLC10A7, CDKAL1, VARS1, CHST3, MAGT1, CDK16, AKAP6, RAB11FIP4,
TMC1, LGI2, MORF4L2, RPL28, ADAMTS6, USP9X, TRMT10B, KRTAP15-1, COL24A1, RALGAPA2, PRKCA, PRELID3A, KCNJ16, ACADS, ENPP4, TCFL5, RGS18, XRN2, PKIA, HDAC5, COL9A1, ZNF267, CARMIL2, KIF13A, SULT4A1,
TSR3, RNF6, ATAD2, EGFL6, DHRS11, SSBP1, UTP14C, SHH, HTT, LOC100129520, THAP1, ADAM19, RER1, IL17RD, TAF1D, HOXC4, PFN1, CIT, TENT5D, KXD1, CCSER2, NFATC2IP, LRRC10B, GCNT3, ANKMY1,
ZFYVE26, ABCC5, PRUNE2, NYAP2, MARCHF1, DCDC1, GRIN3B, ZC3HAV1L, SUCLA2, DLX2, PLSCR5, TMEM204, FBLIM1, TAS2R38, SPATA20, PAK2, MPDZ, EPHB4, SNCAIP, ABCG2, RIMS4, CREG2, POU4F3, YARS2, ANKRD46,
EFCAB5, DPYSL4, TMC6, KANSL2, HOXD3, CD80, SLC22A6, DNAJB7, SNAP23, GTF3C4, FAM149B1, PALM2AKAP2, ATP13A5, UXT, SMC5, OVCA2, DENND4A, EFR3B, ADAMTS14, BIN3, MOSPD3, PRELID2, FSD1, PRKD2, ZNF280C,
COL4A3, MOCOS, RBM39, WDR70, GBE1, CD84, GPT, GPN2, CAMK2D, NIPA1, REG3G, LAMC1, TLN1, ALPK1, PCGF3, RUFY4, ESPL1, CTDSPL, CASS4, MAF1, DSTN, TPP1, SCNN1B, CSHL1, ASB5,
ZBTB21, RXRB, DNAAF2, IMPA2, PSENEN, HACD1, GLCE, ZNF362, STX7, SLC22A13, MTRF1L, CYB561D1, NT5C1B, TBX6, IKBKB, MPI, MUC20, GUCY1B1, UNC13C, WDR31, AIPL1, NKAP, MYEF2, PCM1, INTU,
DNAJC6, WDR72, GBA1, ROPN1L, SDHAF2, GPAT2, TESK1, OCIAD2, ABTB2, LOXL2, TXNRD2, SMIM14, UBR4, CCDC97, LILRB3, OR2C1, BCL6B, PRPF18, IFNG, RAB39A, PRSS27, PNMT, PWP1, STXBP5L, PID1,
BIVM, ABO, LYZL6, KLHL34, ITGB1BP2, STAC, RNF115, MRFAP1, EPPIN-WFDC6, COA8, MDFI, UBA2, PLCXD2, SFXN1, FAM170A, CNTD1, SRR, KLKB1, AMOTL1, ACSL1, RPF1, CCDC154, DAP3, GJD2, SGSM2,
TNNI3, CLTC, SAMD3, AKAP11, ADAM17, TMEM117, DOCK11, PRKAG1, NOL4L, ATRAID, SYAP1, LIN7A, TMTC2, SCMH1, PIGF, SGO2, ADA, RPS13, PPP1R16A, HMX1, SZT2, FN1, ANO2, RPS28, HDLBP,
OR4B1, CCNDBP1, F2R, MAFK, OPN4, MGAT5B, PEX7, PDK3, CHURC1, PSMB10, SPARCL1, NSMCE4A, NRBP1, SUCNR1, IGFBP1, CER1, FECH, FAM124B, TMEM220, ALOX12, CTSV, C12orf42, PDPN, CCDC80, EDN2,
MEGF8, NELFE, TBXA2R, ZNF560, WDFY3, PARP1, TMUB2, GABRG1, PHKG2, IL17RC, PTK7, DNASE1L1, AQP5, ZNHIT2, ATG16L1, FOXO4, JMJD8, CD3E, GPX7, SUGP2, BPIFB2, IP6K2, USP21, LSM14B, RDH16,
RIBC1, KCNJ12, MC3R, CCDC28B, CP, TEX55, PSME2, RPL7A, WDR43, DNAJA1, TMCO4, HSF2, ASIC2, NOC3L, INTS11, LCN9, RCC1L, PRG2, ZNF513, AXIN1, CYP2R1, MYL12B, DHRS7, STOML2, CRH,
MED18, KMO, KPNA2, COX16, LGALS9B, CCDC81, HTR2A, ZNF567, BDKRB2, GPR82, TNFSF18, SETD7, WNT4, TMEM170A, SMOC2, STRA8, ADAMTS13, ISG15, AGR2, PARVB, ARHGAP21, RNF144B, SLC33A1, EBF2, HGH1,
SLC68A1, AMZ1, LAG3, USP50, HEMK2, CLDN8, PRDM10, DLGAP3, AS3MT, ENO1, KLF7, TNS2, ANTXR1, RRM1, RBM26, RPL13A, AGR3, GJC3, LOX, RAB29, GSDMD, UBE2D1, CREB3L1, SYCN, GLOD4,
TMEM169, MBP, NOP16, FBXO36, TCAIM, RUNDC1, RPAP1, TEFM, ENKD1, VPS4A, ZNF462, FLOT2, ACKR2, MORN3, POLR2H, GPAM, FBF1, SYCP3, PRKCSH, GPHB5, ZNF3, RELB, TMEM128, ABHD10, CST7,
TDRD1, RHBDF1, ASPHD2, C9orf43, DTYMK, ELL3, NHP2, RETN, IFI16, KRT4, ADAM29, IL20RA, PIK3CA, PCSK4, RPL30, NCS1, RABGAP1, ITGA5, PRODH2, FMO3, TSR2, DCTD, IQSEC1, CAPZA3, MCPH1,
CAMK1, CTRL, SURF1, CXXC4, LIN9, LPAR3, PRKD3, IFT172, GNG3, ARFIP2, GNGT1, STPG4, DNAJC1, EGFL7, TPD52L2, OSTN, DCSTAMP, NUDCD2, ENGASE, OBSCN, RAB26, REM1, FHIT, NLRP5, MYBPC2,
PARP10, NEU2, HSD3B1, LAMB2, LYG2, TRAM2, HES5, ZNF174, PKHD1L1, C16orf95, MYO6, YPEL5, CSNK2A2, ADAM30, ETNK1, SEC61G, PRSS35, TMEM114, FN3K, RGS3, EPB41L1, CBX2, TMEM231, TMEM219, POLR3E,
RPS20, HIVEP1, RNF222, AZIN1, SPRY1, GPR139, CLN6, TMC3, APLNR, MMP23B, ZNF496, SPATA3, BCCIP, ZNF208, TADA2A, LRRC8A, PSMD7, PPY, AVPR2, ZDHHC19, TTYH2, GAB3, COL8A2, SPRYD3, KRTCAP2,
LMO2, ADGRG3, SRSF3, UGT2B17, DND1, THBS2, NR1H4, RP9, RANBP1, BNIP3L, LAD1, L3HYPDH, SLCO2A1, FAM163A, PXYLP1, SLC6A14, CTNS, PARD6G, ARHGAP10, RAB20, ARL4A, JKAMP, ZNF503, ARHGAP42, MCCC1,
GEMIN4, TMEM163, MEDAG, SLC7A6OS, GATA5, TRPM1, EDAR, TRAF4, ARID4B, RACK1, IFT70A, EXOC6, SLCO3A1, BEND3, PATL2, SPRR1A, TGFB1I1, CCR6, LYSET, EIF2S2, AJAP1, MS4A2, SLC25A31, UCK1, DPH7,
CRNKL1, HUNK, LRP2BP, CATSPER3, FRG1, TBC1D9B, SYTL4, HEATR6, CTNNA3, HAUS2, PAK1IP1, OCM, ARRDC2, ARHGEF1, COL1A1, KIF12, BBOX1, DUSP2, SLC25A24, CPVL, DAB2IP, MARVELD3, PLAAT5, RHOA, GOLPH3,
CAVIN1, C1orf198, EXOC5, PFDN5, LGR5, MFSD11, GIMAP8, CYP4F8, HSPA12B, PRPS2, APOA1, MTREX, SPO11, MMP3, ADRA1D, CDRT4, LAX1, ABHD11, MCM3, PTH, C4orf17, MOK, RMC1, RYR1, NDUFA2,
ACTR5, CD48, AOX1, C16orf78, SNX33, RIN2, C12orf43, FNDC11, PEX11B, OASL, CNIH1, RNF7, OR2V2, MUM1, CACTIN, ATP7A, SEC61B, FAM162B, SLC71A1, PALB2, RASGRP3, PUDP, GRAMD2B, TRIP6, ASPG,
METTL6, SLC20A1, ZNF474, BPIFA3, C1orf21, KBTBD11, IYD, EBF1, RAD54L2, DPAGT1, DHRS1, DDAH2, ANKRD29, JPH1, KNSTRN, NUFIP1, RBBP8, ATP5PB, PPP2CB, CLPS, INTS6L, NR1I3, ZNF618, FAM209B, ABCD3,
MRGPRG, RPS6KL1, GPR88, LRRC42, FAN1, WNT8B, SLC35H1, AKT1S1, RNF217, LY9, TMEM54, DCAF8, C4orf33, SPACA4, H2BC17, FBXO47, MYDGF, FZD6, KCNQ3, ELOC, MYRFL, CCDC15, MRO, PHF13, HOXB2,
NDRG2, FAM120A, PDCL, POT1, AIRE, MKLN1, TKFC, LGALSL, TSPAN3, ADGRF4, DYNC1LI2, KLHL7, RBPJ, QNG1, DCAF10, MAST4, VMP1, CD300LF, VANGL2, CTSS, ANO9, ERP44, EPB41L5, SPEF1, CRISP2,
TAFA5, UBE3C, HMBS, CLU, PKN2, ZNF711, TICAM1, SOX10, TKTL1, RNF138, TRPV1, CRTAC1, RIPOR3, SLFNL1, DTX3, GCNT2, METTL21A, EPHX3, MAG, OBI1, RPS11, CHEK1, CXorf66, RBIS, RIPPLY2,
MRPS15, GFAP, IRAK1BP1, RTKN, MLXIPL, MAT1A, PSMC2, CSNK1E, C2CD4C, MNS1, NUP58, TIPRL, FKBP9, BTBD3, RPL8, FGD4, NYAP1, CFAP107, TMOD2, GNAO1, GJA8, CD79B, SEMA4F, LEPROT, GAB1,
LAT, RAD51C, COMMD10, BTBD1, HFM1, PISD, CCL17, ARMC7, COP1, DNMT3A, PRSS33, RHOB, SRMS, SAA2-SAA4, CAV1, SLC38A1, GARNL3, DBT, RNF185, STK31, SEMA5B, GAL, STAT4, MYO5C, CPNE8,
LOC101929327, RIOX1, CFAP20, MAGEE2, COL19A1, LRRC63, PSPN, SYTL5, TAS2R40, GABPA, SMAGP, XIRP1, WAC, CDC16, EHMT1, TCF21, PLG, PARP16, RBM4B, PADI2, TSTD2, PLCL1, VPS13C, TMIGD1, SUSD5,
MED23, NEK6, NKAIN3, CDCA2, KLHL5, SLC9B1, ASAH1, AQR, ZNRD2, HAX1, DOCK2, PRKCH, USH1C, PKD2L2, GREB1L, MINPP1, TRIM28, CCNL1, FAM170B, RBM18, SNX11, OXA1L, KIT, C1orf74, DRC10,
RBP2, SLC8A3, NR2E3, ZNF787, NCKAP1, MGME1, PCDHB16, SHC4, ZNF773, ANKS4B, RBMX2, HELB, MGAT2, MRPS11, BAZ2B, TMTC4, VWA5B1, ZNF488, SH3GLB2, BSND, POLR3H, DPEP3, MAFG, SYPL2, SFRP1,
CWC22, PRDX4, CLDN9, LYRM9, ABLIM2, DPYSL5, SLC35D1, DKK4, ARPC1B, GADD45A, TSSK3, LEO1, PRDM6, AURKAIP1, SCN11A, CNIH3, NME4, HK3, F7, CNFN, DCST1, RCE1, HOXD12, SSTR5, ITGA2B,
PCDHB8, PLA2G4A, SIN3A, CIB2, GTSF1, ZNF367, ZNF780A, KLHL14, SERPINA11, ATP6V0A4, CTF1, HOXD4, MSLN, OR11A1, SNAP29, HNF4A, ZNF358, BIRC3, CPNE4, CHST4, NEK8, SLC9A6, ODAM, COLEC12, LYRM4,
XPA, MAVS, CRADD, IL1B, PAK6, HDGFL2, EXOC3L2, ZNF786, GPR45, TFPT, ITGA10, VRTN, IBTK, GOLPH3L, PSMD8, ZNF879, FHIP2A, EIF4EBP3, SEPHS1, DNLZ, ZFP36L2, BRAP, HYLS1, PCDHGB1, MRPS7,
DLX5, TBX4, SOX6, TSSK2, USP53, CADPS, SLAMF9, ASB11, UGT2B28, KIAA0825, WNT7A, BDP1, EMP3, CDC50B, CDK5RAP1, HIKESHI, DHRS7C, PROKR2, ARHGEF17, KCP, SCNN1A, HECTD2, SPEN, VNN1, UBE2T,
ARL9, GTF3C6, PLEKHG4, TMPRSS11F, HILPDA, C1QL2, GPSM3, IQCK, MAD1L1, FIGNL1, C19orf53, VMA22, ENAM, XKR9, ZFX, ALDH1L2, RAVER1, HYCC1, SEH1L, OR52I2, TCEA2, MIX23, SLC25A20, CELA1, KLRG1,
NALCN, MYO18A, FOXK2, EDF1, APBB3, CSRP2, PPM1G, AK3, ZKSCAN8, HS3ST2, ZMAT2, MROH7, EEA1, UGT2B10, SPATA4, IL10RA, RCC2, PSMA7, ERCC4, CPA6, CDC5L, TMEM101, WNT6, EMP1, SLC24A4,
RHOT1, USP54, AGAP1, SERPINB13, POU4F2, ADAMTS10, CD226, KCNE4, LAMTOR1, BBS10, PCDHAC1, FKBP3, LHX4, GARIN5A, TRIOBP, TRIO, KCNH7, SCYL1, ZFP37, ANGPTL3, PTRH2, PTPN20, CIDEB, PCSK2, TAFAZZIN,
SART1, UBXN1, ATP1A2, PBX1, KIF1A, PTS, VWC2L, SLA, HMOX2, ZNF729, SRGAP1, NFYB, DNAJA2, RPL14, GRPR, UROD, SLC6A6, PHF12, VEPH1, STX8, SLC23A3, KHSRP, PCDHGB2, MARCHF4, DNAJB8,
TLK1, SCAMP1, EFCC1, SH3RF3, DCAF5, SMCR8, MFSD1, ADCK1, MEP1B, HIPK1, SYT10, CSNK1G3, COMMD1, SYCP2, UBASH3A, PTPN14, PLPPR5, RPL19, VPS35L, DERL3, INPP5F, FGF23, ASH1L, IL6R, LIMA1,
CD207, MLF1, CFAP95, TIMP1, CDKN2A, NPFFR2, STYK1, TULP4, MFSD6L, SNTG1, THUMPD2, PLSCR3, LUM, VWF, TUT1, SH3BGRL2, GFPT2, NEMP1, DNAL1, BTC, PRPF3, ZDHHC4, KRT35, ZFP82, WDR26,
SELENOS, PRDM14, DBP, PDE1C, ASB1, BLTP2, TMEM221, PDK4, ADCYAP1R1, GBA2, FGG, ADAMTS16, PKD1L2, SUSD3, ALDH9A1, TMEM150C, SRPRA, SUOX, GAS2, LMNA, NR0B2, ERAS, CARNS1, CREBZF, COG7,
SLC2A4, COPS5, NUDT12, COL22A1, MED4, LEFTY2, FBXO46, SEC16A, SLC4A9, ITGA2, ELAPOR2, TMEM202, CNDP1, TNFRSF14, TARS2, OGFOD3, RHOF, MRAS, GBP5, EMCN, OR3A3, EMC6, ELOF1, RBM19, SPRED2,
SPNS3, ZNF750, GGCT, RPH3A, METTL26, SOST, IDUA, TMEM255B, CDKN2B, COQ5, COL25A1, MKI67, DRG1, UNC5B, NOD2, MBIP, RAP2C, CDKN2AIP, PCDHGC3, SLCO6A1, TOPBP1, TSPAN4, PHF7, BPIFC, GTPBP8,
MAP7D1, CENPP, NAGPA, SYT8, MUC15, CMTM4, ZNF32, MIER2, C1QB, DCC, HSD17B1, SART3, STIM1, NPVF, SMIM12, XYLT2, PHGDH, BCL2A1, GALNT18, LCN6, CDC25A, GALNT12, AMPH, CCDC117, ATOH8,
FBXO17, GAMT, GFRA3, FIBP, COPB2, DALRD3, MPPED2, RLBP1, RYR3, PAX7, HPS4, BSN, SUMO1, SERPING1, NAA60, PKDREJ, PURB, ERBIN, HES7, NDUFAF1, OR51S1, HDGF, ALDH1A2, SFT2D2, HDAC11,
SLC22A2, RIC3, ABCA4, RAB22A, CD14, GPER1, PTGER1, KCNH8, PTP4A3, TOR1A, PIEZO2, PARPBP, SCOC, DNAH8, CNN1, UBXN2A, ZNF865, PNLIPRP1, SLC8B1, ZNF839, SLAMF6, ST8SIA4, KRT26, PLK3, TMEM263,
CYSRT1, WNT10B, TMEM236, SASH1, ZSCAN26, CPA1, TRIM68, RMND5A, KIF4A, PLA2G5, OLFM2, TOB1, ORC3, POLQ, ADI1, PLA2R1, RPP21, VPS51, ECT2, ZFAND2B, KDM6A, B4GALNT2, TP53, ITGB2, ADAMTSL2,
ZNF408, CRACR2A, MOB3C, TINAG, STKLD1, INSM2, SDR16C5, FANCE, ADAT2, CRYBB1, WDR11, GATAD1, KCNMB2, NOP9, OR5J2, RNF20, RPS6KA4, CAPN3, SMPDL3A, ASPRV1, MNMIP1, ELMO3, ALKBH1, RIPOR2, TMEM160,
ZFP69, GATA6, FEN1, ACTR3, CD46, S100A9, FBXO6, OR52J3, RBBP4, SHQ1, RSPO1, HPX, NRG4, IL12RB1, TIMM29, ZSWIM9, LHX5, PM20D2, ZDHHC23, KRT28, ZNF296, SLC12A4, OMD, TRIB3, NOTCH3,
NAPRT, LRFN4, ISLR2, SULT1B1, PRF1, LRRC69, HOXA2, FBXO43, RBBP5, SLU7, C5AR1, TRAPPC11, ZAN, OSM, BAMBI, ASPDH, SOCS6, ACTL6B, PDIA3, BRD8, ATP6V1F, ENDOG, PHLDA1, TESMIN, MPP4,
CLCN3, THEM5, ZNF366, FBXO24, NDP, CNGA4, CLCC1, NUCB2, PHTF2, ANKAR, SBNO1, PEX6, RAB33B, RFX3, NLRC4, GTF3C5, HS1BP3, NFIA, SLC46A1, PARN, NPFF, PCDHB1, RIPK2, SEMA4C, CHAT,
MAD2L1, PCDHA6, CCDC82, DNAJC21, MFSD2B, XAB2, SNED1, SEMA3B, KIAA0040, MYOF, DGUOK, H1-6, CMTM5, SLC39A9, SMPD1, ZBTB49, ZDHHC22, ANKLE2, PILRA
